L-alanine:glyoxylate transaminase activity
Bos taurus, Gene Ontology annotations

Catalysis of the reaction: L-alanine + glyoxylate = pyruvate + glycine.

Identifier: GO:0008453
Synonyms: alanine-glyoxylate aminotransferase activity; alanine-glyoxylate transaminase activity
Parent terms: is a L-alanine:oxo-acid transaminase activity
Aspect: molecular function
Evidence codes: IBA biological aspect of ancestor; IEA electronic annotation; ISS sequence or structural similarity

Genes annotated directly (3):
- MGAT4A (alpha-1,3-mannosyl-glycoprotein 4-beta-N-acetylglucosaminyltransferase A): enables, ISS
- AGXT (alanine--glyoxylate aminotransferase): enables, IEA
- AGXT2 (alanine--glyoxylate aminotransferase 2): enables, IEA; ISS; IBA
